Organism: Macaca mulatta
Source: Gene Ontology annotations
Aspect: biological process
Evidence codes: IEA electronic annotation

Genes annotated directly (2):
- FUT7 (fucosyltransferase 7): involved in, IEA
- FUT9 (fucosyltransferase 9): involved in, IEA

Further genes annotated to more specific terms (7):
CCL21, CCL28, CHST2, GCNT1, SELE, SELP, ST3GAL4

GO term: regulation of leukocyte tethering or rolling
Any process that modulates the frequency, rate or extent of leukocyte tethering or rolling.
Identifier: GO:1903236
Parent terms: is a regulation of cellular extravasation; is a regulation of leukocyte adhesion to vascular endothelial cell
Regulates: regulates leukocyte tethering or rolling
Child terms with annotated genes: negative regulation of leukocyte tethering or rolling (2); positive regulation of leukocyte tethering or rolling (5)
